distal arthrogryposis
Rattus norvegicus, Rat Genome Database disease ontology annotations

A muscle tissue disease characterized by congenital joint contractures of hand and feet.

Identifier: DOID:0050646
Synonyms: distal arthrogryposis multiplex congenita
Parent terms: is a arthrogryposis multiplex congenita; is a muscle tissue disease
Child terms with annotated genes: distal arthrogryposis type 11 (1); distal arthrogryposis type 12 (1); distal arthrogryposis type 10 (3); distal arthrogryposis type 5D (1); congenital contractural arachnodactyly (2); distal arthrogryposis type 1 (5); distal arthrogryposis type 7 (2); Freeman-Sheldon syndrome (1); distal arthrogryposis type 3 (1); distal arthrogryposis type 5 (1); Schaaf-Yang syndrome (2); X-linked spinal muscular atrophy 2 (2); Distal Arthrogryposis, with Impaired Proprioception and Touch (1); Distal Arthrogryposis Type 2 (4)
Evidence codes: ISO sequence orthology; ISS sequence or structural similarity

Genes annotated directly (19):
- Ecel1 (endothelin converting enzyme-like 1): ISO from ClinVar PMID:25741868; ISS from MouseDO
- Magel2 (MAGE family member L2): ISO from ClinVar PMID:25473036
- Fbn2 (fibrillin 2): ISS from MouseDO
- Ush2a (usherin): ISO from ClinVar PMID:10729113
- Myh3 (myosin heavy chain 3): ISO from ClinVar PMID:25741868
- Chat (choline O-acetyltransferase): ISO from ClinVar PMID:25741868
- Ascc1 (activating signal cointegrator 1 complex subunit 1): ISO from ClinVar PMID:25741868
- Ash1l (ASH1 like histone lysine methyltransferase): ISO from ClinVar PMID:25741868
- Mybpc1 (myosin binding protein C1): ISO from ClinVar PMID:25741868
- Usp14 (ubiquitin specific peptidase 14): ISO from ClinVar PMID:25741868
- Myh13 (myosin heavy chain 13): ISO from ClinVar PMID:25741868
- Kcnk9 (potassium two pore domain channel subfamily K member 9): ISO from ClinVar
- Dync1h1 (dynein cytoplasmic 1 heavy chain 1): ISO from ClinVar PMID:10862709
- Piezo2 (piezo-type mechanosensitive ion channel component 2): ISO from ClinVar PMID:25741868
- Myl11 (myosin light chain 11): ISO from ClinVar
- Vipas39 (VPS33B interacting protein, apical-basolateral polarity regulator, spe-39 homolog): ISO from ClinVar PMID:20190753
- Ryr1 (ryanodine receptor 1): ISO from ClinVar PMID:25741868
- Nalcn (sodium leak channel, non-selective): ISO from ClinVar PMID:25683120
- Tnni2 (troponin I2, fast skeletal type): ISO from ClinVar PMID:12592607; ISS from MouseDO

Further genes annotated to more specific terms (12):
- Adamts15 (ADAM metallopeptidase with thrombospondin type 1 motif, 15)
- Cntnap1 (contactin associated protein 1)
- Cyfip1 (cytoplasmic FMR1 interacting protein 1)
- Depdc5 (DEP domain containing 5, GATOR1 subcomplex subunit)
- Fbn1 (fibrillin 1)
- Met (MET proto-oncogene, receptor tyrosine kinase)
- Myh8 (myosin heavy chain 8)
- Snapc4 (small nuclear RNA activating complex, polypeptide 4)
- Tnnt3 (troponin T3, fast skeletal type)
- Tpm2 (tropomyosin 2)
- Uba1 (ubiquitin-like modifier activating enzyme 1)
- Zc4h2 (zinc finger C4H2-type containing)
